microRNA set: dATP diphosphatase activity (GO:0008828)
Species: Homo sapiens
Database: miEAA, GO Annotations indirect mature

microRNAs (1):
- hsa-miR-145-5p
